# Osteopetrosis

Organism: Homo sapiens
Source: PanelApp Australia gene panels (green: diagnostic grade; amber: borderline; red: low evidence)

This panel contains genes associated with osteopetrosis, a group of hereditary metabolic bone diseases, all of which detrimentally affect bone growth and remodelling leading to generalized osteosclerosis. The panel includes skeletal dysplasias and syndromic disorders associated with bone sclerosis that can overlap with the clinical presentation of classical osteopetrosis. This panel was developed and is maintained by VCGS. It has been compared against the Genomics England PanelApp 'osteopetrosis' panel V1.35, with all discrepancies reviewed and resolved (August 2025). Updated following literature review December 2025.

Genes on the panel (37):
- TNFSF11 (TNF superfamily member 11): green, (biallelic; Osteopetrosis, autosomal recessive 2 MIM#259710) PMID:17632511 PMID:32048120
- TYROBP (transmembrane immune signaling adaptor TYROBP): red, (biallelic; polycystic lipomembranous osteodysplasia with sclerosing leukoencephalopathy 1 MONDO:0020749) PMID:20301376 PMID:25547154
- AXIN1 (axin 1): green, (biallelic; Craniometadiaphyseal osteosclerosis with hip dysplasia, MIM# 620558) PMID:9335612 PMID:37582359
- OSTM1 (osteoclastogenesis associated transmembrane protein 1): green, (biallelic; Osteopetrosis, autosomal recessive 5 MIM#259720) PMID:12627228 PMID:15108279
- LRRK1 (leucine rich repeat kinase 1): green, (biallelic; Osteosclerotic metaphyseal dysplasia (OSMD) (OMIM: 615198)) PMID:27829680 PMID:27055475
- LRP4 (LDL receptor related protein 4): green, (biallelic; Sclerosteosis 2, MIM#	614305) PMID:32286743 PMID:35052419
- PTDSS1 (phosphatidylserine synthase 1): green, (monoallelic; Lenz-Majewski hyperostotic dwarfism MIM#151050) PMID:24241535 PMID:29341480
- MITF (melanocyte inducing transcription factor): green, (biallelic; COMMAD syndrome, MIM# 617306) PMID:27889061 PMID:32541011
- SOST (sclerostin): green, (biallelic; sclerosteosis 1 MONDO:0010016) PMID:23079137 PMID:36481973
- ADAMTSL2 (ADAMTS like 2): green, (biallelic; Lethal short-limb skeletal dysplasia Al-Gazali type (OMIM %601356)) PMID:36896612
- CLCN7 (Cl-/H+ antiporter 7): green, (biallelic; Osteopetrosis, autosomal recessive 4, MIM#611490) PMID:11207362 PMID:15231021
- DMP1 (dentin matrix acidic phosphoprotein 1): green, (biallelic; Hypophosphataemic rickets, MIM#600980) PMID:17033625
- TBCE (tubulin folding cofactor E): green, (biallelic; Kenny-Caffey syndrome, type 1, MIM#	244460) PMID:26029652 PMID:39911167
- DVL1 (dishevelled segment polarity protein 1): green, (monoallelic; Robinow syndrome, autosomal dominant 2, MIM#	616331) PMID:25817014
- LEMD3 (LEM domain containing 3): green, (monoallelic; Buschke-Ollendorff syndrome MIM#166700; Osteopoikilosis with or without melorheostosis MIM#166700) PMID:34098227 PMID:33598273
- TGFB1 (transforming growth factor beta 1): green, (monoallelic; Camurati-Engelmann disease MONDO:0007542) PMID:20301335 PMID:30034812
- BORCS5 (BLOC-1 related complex subunit 5): red, (biallelic; Neuroaxonal dystrophy (NAD) with osteopetrosis syndrome (OMIM # 600329)) PMID:40621786 PMID:7577667
- CSF1R (colony stimulating factor 1 receptor): green, (biallelic; Brain abnormalities, neurodegeneration, and dysosteosclerosis, MIM# 618476; BANDDOS) PMID:30982609 PMID:33749994
- TBXAS1 (thromboxane A synthase 1): green, (biallelic; Ghosal hematodiaphyseal syndrome, MIM# 231095) PMID:18264100 PMID:27156553
- TNFRSF11A (TNF receptor superfamily member 11a): green, (biallelic; Osteopetrosis, autosomal recessive 7 MIM#612301) PMID:18606301 PMID:32048120
- FERMT3 (FERM domain containing kindlin 3): green, (biallelic; leukocyte adhesion deficiency 3 MONDO:0013016) PMID:19234460 PMID:20357244
- PTH1R (parathyroid hormone 1 receptor): green, (biallelic; Chondrodysplasia, Blomstrand type, MIM# 215045) PMID:36159186 PMID:37448157
- AMER1 (APC membrane recruitment protein 1): green, (x-linked; Osteopathia striata with cranial sclerosis, MIM# 300373; MONDO:0010310) PMID:27369646 PMID:33856753
- CA2 (carbonic anhydrase 2): green, (biallelic; Osteopetrosis, autosomal recessive 3, with renal tubular acidosis, MIM#259730)
- TMEM53 (transmembrane protein 53): green, (biallelic; Primary Bone Dysplasia MONDO: 0018230)
- SNX10 (sorting nexin 10): green, (biallelic; Osteopetrosis, autosomal recessive 8 MIM#615085) PMID:22499339 PMID:23123320
- LRP5 (LDL receptor related protein 5): green, (monoallelic; autosomal dominant osteopetrosis 1 MONDO:0011877) PMID:37659026 PMID:26348019
- LRP6 (LDL receptor related protein 6): green, (monoallelic; Osteopetrosis, autosomal dominant 4, MIM#	621449) PMID:31085352 PMID:32730923
- TCIRG1 (T cell immune regulator 1, ATPase H+ transporting V0 subunit a3): green, (biallelic; Osteopetrosis, autosomal recessive 1 MIM#259700) PMID:10888887 PMID:31938717
- PLEKHM1 (pleckstrin homology and RUN domain containing M1): green, (both monoallelic and biallelic; Osteopetrosis, autosomal dominant 3, MIM# 618107; Osteopetrosis, autosomal recessive 6 , MIM# 611497) PMID:27291868 PMID:21054159
- SGMS2 (sphingomyelin synthase 2): red, (monoallelic; Calvarial doughnut lesions with bone fragility with or without spondylometaphyseal dysplasia MIM#126550) PMID:30779713 PMID:32028018
- IKBKG (inhibitor of nuclear factor kappa B kinase regulatory subunit gamma): green, (x-linked; IKBKG-related immunodeficiency with or without ectodermal dysplasia MONDO:0100162; incontinentia pigmenti MONDO:0010631) PMID:20301645 PMID:20499091
- SLC4A2 (solute carrier family 4 member 2): amber, (biallelic; Osteopetrosis, autosomal recessive 9, MIM# 	620366) PMID:34668226 PMID:20507629
- ANKH (ANKH inorganic pyrophosphate transport regulator): green, (monoallelic; craniometaphyseal dysplasia MONDO:0015465) PMID:20301634 PMID:20358596
- FAM20C (FAM20C golgi associated secretory pathway kinase): green, (biallelic; Raine syndrome, MIM# 259775; MONDO:0009821) PMID:19250384 PMID:32299476
- RASGRP2 (RAS guanyl releasing protein 2): red, (biallelic; Bleeding disorder, platelet-type, 18 - MIM#615888; Osteopetrosis (disease) MONDO:0017198) PMID:18709451
- CTSK (cathepsin K): green, (biallelic; pycnodysostosis MONDO:0009940) PMID:19232111 PMID:34777883

Parent terms: is a Skeletal disorders
